Organism: Homo sapiens
Source: Human Protein Atlas

Genes (440):
- UGT2A1 (UDP glucuronosyltransferase family 2 member A1 complex locus): (tissue enhanced, 6.4 nTPM)
- PKD1L2: (tissue enhanced, 8.1 nTPM)
- MSX1: (group enriched, 140.3 nTPM)
- CIMAP1B: (tissue enhanced, 75.1 nTPM)
- CA2: (tissue enhanced, 944.3 nTPM)
- FZD8: (tissue enhanced, 18.5 nTPM)
- SOD3: (group enriched, 1058.5 nTPM)
- DNALI1: (tissue enhanced, 75.0 nTPM)
- DNAH5: (tissue enhanced, 2.8 nTPM)
- SCG5: (tissue enhanced, 347.2 nTPM)
- ENKUR: (tissue enhanced, 15.8 nTPM)
- GNG5B: (tissue enhanced, 1.5 nTPM)
- CRB2: (tissue enhanced, 3.7 nTPM)
- SOSTDC1: (tissue enriched, 233.3 nTPM)
- ABCA4: (group enriched, 90.6 nTPM)
- MDH1B: (tissue enhanced, 19.8 nTPM)
- TBC1D3: (tissue enhanced, 11.7 nTPM)
- BCO1: (tissue enhanced, 11.5 nTPM)
- KCNJ13: (group enriched, 165.9 nTPM)
- ENSG00000285526: (tissue enhanced, 4.6 nTPM)
- DNAAF1: (tissue enhanced, 23.0 nTPM)
- SLC28A3 (solute carrier family 28 member 3): (tissue enhanced, 31.6 nTPM)
- TMEM116: (tissue enhanced, 56.4 nTPM)
- CCDC180: (group enriched, 13.3 nTPM)
- CFAP276: (group enriched, 121.7 nTPM)
- STMND1: (tissue enhanced, 7.7 nTPM)
- IFI27L1 (interferon alpha inducible protein 27 like 1): (tissue enhanced, 86.0 nTPM)
- TTLL6: (tissue enhanced, 4.6 nTPM)
- DNER: (tissue enhanced, 144.6 nTPM)
- IL5RA: (tissue enhanced, 5.9 nTPM)
- HOATZ: (group enriched, 158.9 nTPM)
- MFRP: (tissue enriched, 314.9 nTPM)
- TUBA4B (tubulin alpha 4b): (group enriched, 21.0 nTPM)
- H2AC19: (tissue enhanced, 190.4 nTPM)
- RPE65: (tissue enhanced, 3.5 nTPM)
- NPHP1: (tissue enhanced, 36.0 nTPM)
- AK1: (tissue enhanced, 522.7 nTPM)
- CBR1: (tissue enhanced, 378.9 nTPM)
- H4C2: (tissue enhanced, 2.3 nTPM)
- ERICH2: (group enriched, 45.3 nTPM)
- BCAS1: (tissue enhanced, 83.2 nTPM)
- CMKLR2: (tissue enhanced, 31.5 nTPM)
- CROCC2 (ciliary rootlet coiled-coil, rootletin family member 2): (group enriched, 3.0 nTPM)
- SPMIP6: (group enriched, 226.2 nTPM)
- SPOCD1: (tissue enhanced, 10.6 nTPM)
- BEX3: (tissue enhanced, 829.7 nTPM)
- DKK3: (tissue enhanced, 371.6 nTPM)
- CLIC6 (CLIC family member 6): (group enriched, 410.0 nTPM)
- FZD2: (tissue enhanced, 8.9 nTPM)
- AC007325.2: (tissue enriched, 449.9 nTPM)
- VWA3A: (tissue enhanced, 53.8 nTPM)
- SLC16A12: (tissue enhanced, 56.1 nTPM)
- CLEC18A: (group enriched, 15.4 nTPM)
- ORAI1: (tissue enhanced, 63.1 nTPM)
- ACSS1: (tissue enhanced, 170.2 nTPM)
- DYDC2: (group enriched, 25.3 nTPM)
- CCNO: (tissue enhanced, 10.2 nTPM)
- INPP5K: (tissue enhanced, 137.9 nTPM)
- TTLL9: (tissue enriched, 14.6 nTPM)
- NFATC1: (tissue enhanced, 33.8 nTPM)
- RNFT2: (group enriched, 4.7 nTPM)
- CFAP77: (group enriched, 21.6 nTPM)
- PROS1: (tissue enhanced, 133.4 nTPM)
- ADGB: (tissue enhanced, 4.7 nTPM)
- RYR3: (tissue enhanced, 27.9 nTPM)
- HTR2C: (group enriched, 104.4 nTPM)
- TYW1B: (tissue enhanced, 12.3 nTPM)
- NWD1: (tissue enriched, 76.5 nTPM)
- MAP3K15: (group enriched, 4.3 nTPM)
- CHI3L1: (tissue enhanced, 347.9 nTPM)
- TMEM98: (tissue enhanced, 392.6 nTPM)
- CCDC60: (tissue enhanced, 30.9 nTPM)
- OGDHL: (tissue enhanced, 119.9 nTPM)
- TMEM72 (transmembrane protein 72): (group enriched, 45.3 nTPM)
- CDH3: (tissue enhanced, 51.8 nTPM)
- WFIKKN2: (tissue enriched, 1103.3 nTPM)
- C11orf16: (tissue enhanced, 13.3 nTPM)
- CCDC51: (tissue enriched, 60.3 nTPM)
- FRZB: (group enriched, 148.5 nTPM)
- TMEM231: (group enriched, 38.2 nTPM)
- PIP5K1B: (tissue enhanced, 111.3 nTPM)
- EPHA8: (tissue enriched, 31.5 nTPM)
- CFAP119: (tissue enhanced, 36.5 nTPM)
- EPHX4: (group enriched, 6.6 nTPM)
- DNAAF6: (group enriched, 3.8 nTPM)
- PLEKHG4B: (tissue enhanced, 7.9 nTPM)
- AADACL4: (tissue enhanced, 1.7 nTPM)
- APOO: (tissue enhanced, 102.5 nTPM)
- JHY (junctional cadherin complex regulator): (tissue enhanced, 16.1 nTPM)
- ISYNA1: (tissue enhanced, 199.7 nTPM)
- EFCAB10: (group enriched, 12.0 nTPM)
- CIMIP2C: (tissue enhanced, 8.2 nTPM)
- CAB39L: (tissue enhanced, 88.0 nTPM)
- NIM1K: (group enriched, 4.2 nTPM)
- FBP2: (group enriched, 217.1 nTPM)
- AIFM3: (tissue enriched, 136.7 nTPM)
- SLC16A11 (solute carrier family 16 member 11): (tissue enhanced, 11.8 nTPM)
- MAP6: (tissue enhanced, 86.5 nTPM)
- PIERCE1: (tissue enhanced, 57.7 nTPM)
- SLC4A2: (tissue enhanced, 264.8 nTPM)
- SLC13A4: (tissue enriched, 1460.7 nTPM)
- TNFSF12-TNFSF13 (TNFSF12-TNFSF13 readthrough): (tissue enhanced, 7.3 nTPM)
- GAS2L2: (group enriched, 8.5 nTPM)
- DNAI7: (tissue enhanced, 13.5 nTPM)
- SLC29A4: (tissue enhanced, 35.3 nTPM)
- RIBC1 (RIB43A domain with coiled-coils 1): (tissue enhanced, 26.6 nTPM)
- SLC16A10: (tissue enhanced, 24.8 nTPM)
- DRC1: (group enriched, 23.0 nTPM)
- LRRC74B: (tissue enhanced, 1.6 nTPM)
- GRM8: (tissue enriched, 20.4 nTPM)
- RSPH4A: (group enriched, 22.0 nTPM)
- NXNL1: (group enriched, 26.4 nTPM)
- TNFSF13: (tissue enhanced, 169.6 nTPM)
- C2orf92: (tissue enhanced, 13.3 nTPM)
- TREML4: (tissue enhanced, 1.9 nTPM)
- DCDC1 (doublecortin domain containing 1): (tissue enhanced, 2.6 nTPM)
- CFAP100: (tissue enhanced, 12.6 nTPM)
- STOX1: (tissue enhanced, 26.1 nTPM)
- C10orf67: (tissue enhanced, 5.4 nTPM)
- LAG3: (tissue enhanced, 12.9 nTPM)
- NME9: (tissue enhanced, 19.5 nTPM)
- KIF9: (tissue enhanced, 107.2 nTPM)
- DLEC1: (tissue enhanced, 14.4 nTPM)
- PRLR: (tissue enhanced, 120.7 nTPM)
- TMEM132A: (tissue enhanced, 107.2 nTPM)
- FOXJ1: (tissue enhanced, 70.2 nTPM)
- EFHC2: (tissue enhanced, 26.4 nTPM)
- PRDX5: (tissue enhanced, 1322.0 nTPM)
- C12orf56: (tissue enhanced, 2.3 nTPM)
- CFAP70: (tissue enhanced, 56.9 nTPM)
- DNAH6: (tissue enhanced, 5.0 nTPM)
- TAFA1: (tissue enhanced, 6.8 nTPM)
- REEP2: (tissue enhanced, 97.9 nTPM)
- RGR: (group enriched, 32.4 nTPM)
- WDR93: (tissue enhanced, 6.6 nTPM)
- CCDC170: (tissue enhanced, 11.0 nTPM)
- DCDC2: (tissue enhanced, 19.5 nTPM)
- DTNA (dystrobrevin alpha): (group enriched, 72.0 nTPM)
- KATNAL2: (tissue enhanced, 11.7 nTPM)
- GOT2: (group enriched, 205.8 nTPM)
- ANKRD45: (tissue enhanced, 6.0 nTPM)
- GALNT11: (group enriched, 799.6 nTPM)
- CDO1: (tissue enhanced, 318.9 nTPM)
- IFI6: (tissue enriched, 3349.7 nTPM)
- VWA3B: (group enriched, 8.8 nTPM)
- RSPH9: (tissue enhanced, 8.1 nTPM)
- FAM81B: (group enriched, 58.9 nTPM)
- CFAP300: (tissue enhanced, 23.0 nTPM)
- TEKT2: (group enriched, 27.0 nTPM)
- BGLAP: (group enriched, 6.9 nTPM)
- SLCO1A2 (solute carrier organic anion transporter family member 1A2): (tissue enhanced, 7.0 nTPM)
- H2BC14: (tissue enhanced, 1.9 nTPM)
- FAM180B (family with sequence similarity 180 member B): (tissue enriched, 25.6 nTPM)
- CFAP69: (tissue enhanced, 50.5 nTPM)
- CFAP126: (tissue enhanced, 202.0 nTPM)
- ST6GALNAC2: (tissue enhanced, 123.4 nTPM)
- H2BC10: (group enriched, 2.2 nTPM)
- SFRP5: (group enriched, 215.9 nTPM)
- ODAD4: (group enriched, 11.5 nTPM)
- FLACC1: (tissue enhanced, 8.5 nTPM)
- NEK11: (tissue enhanced, 41.9 nTPM)
- CCDC74A: (tissue enhanced, 62.7 nTPM)
- NELL2 (neural EGFL like 2): (tissue enhanced, 119.8 nTPM)
- H2BC26: (tissue enhanced, 3.4 nTPM)
- GPR155: (tissue enhanced, 65.2 nTPM)
- CSPG5: (group enriched, 53.4 nTPM)
- FHAD1: (tissue enhanced, 9.9 nTPM)
- ZMYND10: (group enriched, 80.2 nTPM)
- SYTL3: (tissue enhanced, 47.0 nTPM)
- ETV3L: (tissue enriched, 8.7 nTPM)
- CIMAP3: (group enriched, 134.0 nTPM)
- RIBC2: (group enriched, 12.6 nTPM)
- HRK: (group enriched, 3.2 nTPM)
- ENSG00000289491: (tissue enhanced, 1.5 nTPM)
- FBLN1: (tissue enhanced, 1775.4 nTPM)
- CYP27A1: (group enriched, 193.4 nTPM)
- PRND: (group enriched, 38.3 nTPM)
- CFAP65: (tissue enhanced, 8.9 nTPM)
- BATF3: (tissue enhanced, 24.8 nTPM)
- MRPS6: (tissue enhanced, 320.1 nTPM)
- TMEM107: (tissue enhanced, 53.5 nTPM)
- LRRC43: (tissue enhanced, 10.2 nTPM)
- IFT22: (tissue enhanced, 69.9 nTPM)
- ME2 (malic enzyme 2): (tissue enhanced, 86.4 nTPM)
- SCNN1A: (tissue enhanced, 184.9 nTPM)
- POU5F1B (POU class 5 homeobox 1B): (tissue enhanced, 3.9 nTPM)
- ODAD1 (outer dynein arm docking complex subunit 1): (group enriched, 27.5 nTPM)
- DNAH9: (tissue enhanced, 11.9 nTPM)
- DRC9: (tissue enhanced, 51.6 nTPM)
- TCTN2: (tissue enhanced, 37.2 nTPM)
- ARL9: (group enriched, 11.0 nTPM)
- CATIP: (tissue enhanced, 15.4 nTPM)
- PLA1A: (tissue enhanced, 85.7 nTPM)
- STRIP2: (tissue enhanced, 43.8 nTPM)
- RGS3: (tissue enhanced, 142.2 nTPM)
- DAND5: (tissue enhanced, 4.7 nTPM)
- CCDC81: (tissue enhanced, 15.8 nTPM)
- SVOPL: (tissue enhanced, 8.6 nTPM)
- CIBAR2: (tissue enhanced, 33.4 nTPM)
- ADTRP: (tissue enhanced, 97.8 nTPM)
- GLT1D1: (tissue enhanced, 20.0 nTPM)
- CFAP251: (tissue enhanced, 19.0 nTPM)
- F5: (group enriched, 77.1 nTPM)
- CPVL: (tissue enhanced, 192.1 nTPM)
- DRC7: (group enriched, 11.7 nTPM)
- SLC20A2 (solute carrier family 20 member 2): (tissue enhanced, 146.2 nTPM)
- CFAP74: (tissue enhanced, 3.6 nTPM)
- SLC39A12 (solute carrier family 39 member 12): (tissue enriched, 647.0 nTPM)
- PCP4: (tissue enhanced, 1406.9 nTPM)
- STK33: (tissue enhanced, 38.3 nTPM)
- TPGS2: (tissue enhanced, 275.5 nTPM)
- NRN1L: (tissue enhanced, 25.0 nTPM)
- WDR91: (tissue enhanced, 17.5 nTPM)
- CALML4: (tissue enhanced, 27.3 nTPM)
- ANKUB1: (tissue enhanced, 3.1 nTPM)
- TRPV4: (tissue enhanced, 69.8 nTPM)
- DNAH7: (tissue enhanced, 19.8 nTPM)
- UBXN10: (tissue enhanced, 22.4 nTPM)
- PSENEN: (tissue enhanced, 320.3 nTPM)
- METTL27: (tissue enhanced, 19.1 nTPM)
- RHBDD2 (rhomboid domain containing 2): (tissue enhanced, 356.5 nTPM)
- ZBBX: (group enriched, 12.9 nTPM)
- CFAP52: (tissue enhanced, 37.4 nTPM)
- NR2E1: (group enriched, 7.8 nTPM)
- CCDC181: (tissue enhanced, 30.6 nTPM)
- KCNE1: (group enriched, 14.9 nTPM)
- BCAT2 (branched chain amino acid transaminase 2): (tissue enhanced, 200.2 nTPM)
- EPCIP: (tissue enhanced, 22.0 nTPM)
- CRHR2: (tissue enriched, 20.9 nTPM)
- AC007325.4: (group enriched, 75.0 nTPM)
- COL9A1: (tissue enhanced, 23.9 nTPM)
- SLCO1C1: (group enriched, 16.3 nTPM)
- OSCP1: (tissue enhanced, 79.1 nTPM)
- DRC3: (tissue enhanced, 25.1 nTPM)
- DPCD: (tissue enhanced, 141.8 nTPM)
- NECAB1: (tissue enhanced, 15.9 nTPM)
- GMNC: (tissue enhanced, 2.8 nTPM)
- CLDN5 (claudin 5): (tissue enhanced, 406.9 nTPM)
- AC004556.3: (tissue enhanced, 33.5 nTPM)
- P4HTM: (tissue enhanced, 161.1 nTPM)
- ACAD11: (group enriched, 44.8 nTPM)
- SLC7A4: (tissue enhanced, 13.2 nTPM)
- GABRA3: (group enriched, 32.1 nTPM)
- SAXO4: (tissue enhanced, 50.5 nTPM)
- DRC10: (group enriched, 20.8 nTPM)
- KCNA5 (potassium voltage-gated channel subfamily A member 5): (group enriched, 57.3 nTPM)
- SPAG8: (group enriched, 10.7 nTPM)
- SLC22A17: (group enriched, 234.8 nTPM)
- RSPH1: (tissue enhanced, 108.8 nTPM)
- CFAP90: (group enriched, 70.4 nTPM)
- ITPKB: (tissue enhanced, 90.2 nTPM)
- ALX4: (tissue enhanced, 1.5 nTPM)
- HMGB1P1: (tissue enhanced, 1.1 nTPM)
- CFAP97D2: (tissue enhanced, 7.1 nTPM)
- CETN2: (tissue enhanced, 233.9 nTPM)
- SFRP1: (tissue enhanced, 649.5 nTPM)
- FAM187A: (tissue enhanced, 4.5 nTPM)
- PRSS12: (tissue enhanced, 24.2 nTPM)
- LGI1: (group enriched, 68.6 nTPM)
- WDR38: (group enriched, 42.5 nTPM)
- C19orf18: (tissue enhanced, 15.2 nTPM)
- SLC11A1: (tissue enhanced, 34.3 nTPM)
- NT5DC1: (tissue enhanced, 130.5 nTPM)
- DMRT3: (tissue enhanced, 9.3 nTPM)
- TPH1: (group enriched, 6.4 nTPM)
- LRRN2 (leucine rich repeat neuronal 2): (tissue enhanced, 20.2 nTPM)
- DNAI4: (tissue enhanced, 19.4 nTPM)
- STIM2: (tissue enhanced, 59.3 nTPM)
- CFAP210: (group enriched, 44.5 nTPM)
- CNNM2 (cyclin and CBS domain divalent metal cation transport mediator 2): (tissue enhanced, 22.2 nTPM)
- TREM2: (tissue enhanced, 55.1 nTPM)
- METRN: (tissue enhanced, 174.4 nTPM)
- DRC11: (tissue enhanced, 47.4 nTPM)
- ASMT: (tissue enriched, 7.2 nTPM)
- DYNLT5: (tissue enhanced, 12.6 nTPM)
- GALNT17: (tissue enhanced, 59.6 nTPM)
- CFAP57: (group enriched, 13.2 nTPM)
- CFAP91: (tissue enhanced, 15.4 nTPM)
- GET1: (tissue enhanced, 135.4 nTPM)
- SPAG6: (group enriched, 94.1 nTPM)
- C7orf57: (tissue enhanced, 7.4 nTPM)
- LRGUK: (tissue enhanced, 3.1 nTPM)
- BEST4: (group enriched, 13.8 nTPM)
- ECRG4: (tissue enhanced, 412.4 nTPM)
- CA14: (tissue enhanced, 112.9 nTPM)
- CUX2 (cut like homeobox 2): (tissue enhanced, 10.3 nTPM)
- H1-3: (tissue enhanced, 7.1 nTPM)
- RAB17 (RAB17, member RAS oncogene family): (tissue enhanced, 72.0 nTPM)
- CCDC30: (tissue enhanced, 9.6 nTPM)
- EFCAB12: (tissue enhanced, 10.2 nTPM)
- GSTM3: (tissue enhanced, 93.2 nTPM)
- KCNK1: (tissue enhanced, 70.0 nTPM)
- TOGARAM2: (tissue enhanced, 7.3 nTPM)
- KCNF1: (group enriched, 23.5 nTPM)
- ZNF474: (group enriched, 7.6 nTPM)
- TYRP1 (tyrosinase related protein 1): (group enriched, 67.5 nTPM)
- ENSG00000286022: (tissue enhanced, 1.6 nTPM)
- DNAI1: (group enriched, 65.4 nTPM)
- PPP1R1B: (group enriched, 1463.9 nTPM)
- C11orf97: (group enriched, 10.8 nTPM)
- FHIT: (tissue enriched, 607.4 nTPM)
- CFAP45: (group enriched, 35.2 nTPM)
- FYB2: (tissue enhanced, 10.6 nTPM)
- CFAP53: (group enriched, 19.4 nTPM)
- CTSF: (tissue enhanced, 123.5 nTPM)
- PBXIP1: (tissue enhanced, 672.0 nTPM)
- PET100: (tissue enhanced, 224.0 nTPM)
- DRC12: (tissue enhanced, 23.3 nTPM)
- FGF16: (tissue enriched, 4.2 nTPM)
- TGFBI: (tissue enhanced, 469.7 nTPM)
- TTR: (tissue enriched, 672504.5 nTPM)
- SLC4A5: (group enriched, 41.5 nTPM)
- FLVCR2: (tissue enhanced, 28.5 nTPM)
- BMP7: (tissue enhanced, 34.2 nTPM)
- TEX26: (group enriched, 11.2 nTPM)
- CRPPA: (tissue enhanced, 8.6 nTPM)
- CHST11: (tissue enhanced, 32.8 nTPM)
- AHCYL2: (tissue enhanced, 258.9 nTPM)
- RAB3IP: (tissue enhanced, 109.6 nTPM)
- ATP13A5: (group enriched, 33.4 nTPM)
- DYNC2H1: (tissue enhanced, 18.0 nTPM)
- CFAP54: (tissue enhanced, 6.5 nTPM)
- FAM107A: (group enriched, 331.5 nTPM)
- ENO4: (tissue enhanced, 5.2 nTPM)
- FOCAD: (tissue enhanced, 34.9 nTPM)
- ARMC3 (armadillo repeat containing 3): (group enriched, 48.7 nTPM)
- CPXM2: (tissue enhanced, 177.2 nTPM)
- CAPSL: (group enriched, 86.0 nTPM)
- DGKI (diacylglycerol kinase iota): (tissue enhanced, 11.5 nTPM)
- SPEF1: (group enriched, 23.5 nTPM)
- APOD: (tissue enhanced, 4195.6 nTPM)
- CCDC175: (tissue enhanced, 2.6 nTPM)
- DYNLRB2: (group enriched, 54.7 nTPM)
- FOLR1: (tissue enriched, 2860.9 nTPM)
- FANK1: (tissue enhanced, 64.6 nTPM)
- FAT1: (tissue enhanced, 81.8 nTPM)
- DAW1: (group enriched, 55.4 nTPM)
- PRNP: (tissue enhanced, 480.4 nTPM)
- MSMP: (tissue enhanced, 3.1 nTPM)
- SERPINF1: (tissue enriched, 4585.5 nTPM)
- CDHR3: (group enriched, 34.2 nTPM)
- CCL26 (C-C motif chemokine ligand 26): (group enriched, 45.8 nTPM)
- PLA2G5: (tissue enhanced, 55.7 nTPM)
- MNS1: (tissue enhanced, 21.4 nTPM)
- BMP4: (tissue enhanced, 74.6 nTPM)
- CLDN19: (tissue enhanced, 12.2 nTPM)
- TRMT9B: (group enriched, 82.2 nTPM)
- CFAP161 (cilia and flagella associated protein 161): (group enriched, 20.3 nTPM)
- CCDC40: (tissue enhanced, 13.7 nTPM)
- CDKN2A: (tissue enhanced, 42.5 nTPM)
- AQP1: (tissue enhanced, 764.5 nTPM)
- DNAAF11: (tissue enhanced, 46.5 nTPM)
- ATP2B2: (tissue enhanced, 61.0 nTPM)
- CNMD (chondromodulin): (group enriched, 11.9 nTPM)
- LETM2: (tissue enhanced, 13.7 nTPM)
- TEKT1: (group enriched, 41.7 nTPM)
- HDDC2: (tissue enhanced, 156.6 nTPM)
- OTX2: (group enriched, 151.9 nTPM)
- GPR162: (tissue enhanced, 72.9 nTPM)
- WDR49: (tissue enhanced, 8.8 nTPM)
- TCTN1: (tissue enhanced, 31.9 nTPM)
- SLC19A1: (tissue enhanced, 44.8 nTPM)
- PRR29: (tissue enhanced, 16.5 nTPM)
- CFAP144: (group enriched, 61.2 nTPM)
- MERTK: (tissue enhanced, 89.9 nTPM)
- C14orf180: (tissue enhanced, 41.4 nTPM)
- IL33R: (group enriched, 58.2 nTPM)
- LRRC71: (group enriched, 10.8 nTPM)
- SLC16A6: (tissue enhanced, 42.8 nTPM)
- TRPM3: (tissue enriched, 657.8 nTPM)
- SLC38A11: (tissue enhanced, 24.4 nTPM)
- SLC24A4 (solute carrier family 24 member 4): (group enriched, 43.5 nTPM)
- TAC4: (tissue enhanced, 2.5 nTPM)
- MORN5: (tissue enhanced, 76.5 nTPM)
- RBP1: (tissue enhanced, 1159.9 nTPM)
- SLC4A10: (group enriched, 54.0 nTPM)
- AK7: (tissue enhanced, 17.2 nTPM)
- ODAD3: (tissue enhanced, 13.9 nTPM)
- MORN2: (tissue enhanced, 181.8 nTPM)
- MORN3 (MORN repeat containing 3): (tissue enhanced, 5.9 nTPM)
- ATP2B3: (tissue enriched, 106.2 nTPM)
- CEP126: (tissue enhanced, 39.4 nTPM)
- LRRC9: (group enriched, 2.5 nTPM)
- CPT1C: (tissue enhanced, 27.7 nTPM)
- DNAJB13: (group enriched, 25.4 nTPM)
- DYNLT4: (group enriched, 22.9 nTPM)
- SPAG17: (tissue enhanced, 25.7 nTPM)
- DCDC2C: (tissue enhanced, 1.2 nTPM)
- MAPK15: (tissue enhanced, 70.7 nTPM)
- SLC2A12: (tissue enriched, 102.3 nTPM)
- CBX5: (tissue enhanced, 112.0 nTPM)
- FXYD1: (tissue enhanced, 1674.5 nTPM)
- LMX1A: (tissue enriched, 19.2 nTPM)
- DNAI3: (group enriched, 40.0 nTPM)
- HSD17B14: (tissue enhanced, 138.6 nTPM)
- SLC5A5: (group enriched, 134.2 nTPM)
- C6orf118: (group enriched, 9.4 nTPM)
- COLQ: (tissue enhanced, 14.2 nTPM)
- CFAP157: (tissue enhanced, 36.8 nTPM)
- FAM227A (family with sequence similarity 227 member A): (tissue enhanced, 4.7 nTPM)
- CIMIP5: (group enriched, 6.0 nTPM)
- C1QA: (tissue enhanced, 604.1 nTPM)
- CA12: (tissue enhanced, 145.1 nTPM)
- OCA2 (OCA2 melanosomal transmembrane protein): (tissue enriched, 28.0 nTPM)
- MAP3K19: (tissue enhanced, 8.5 nTPM)
- CLXN: (group enriched, 51.3 nTPM)
- RGS9BP: (group enriched, 11.8 nTPM)
- CFAP96: (group enriched, 29.9 nTPM)
- AGBL4: (tissue enhanced, 3.5 nTPM)
- SLC6A20 (solute carrier family 6 member 20): (group enriched, 47.2 nTPM)
- LRRIQ1: (tissue enhanced, 13.3 nTPM)
- CFAP73: (tissue enhanced, 29.6 nTPM)
- ENPP2 (ectonucleotide pyrophosphatase/phosphodiesterase 2): (tissue enriched, 1260.1 nTPM)
- CFAP43: (group enriched, 94.1 nTPM)
- LRRC18: (group enriched, 23.2 nTPM)
- MSGN1: (tissue enriched, 1.1 nTPM)
- CHD9NB: (tissue enriched, 163.8 nTPM)
- CNGA3: (tissue enhanced, 4.7 nTPM)
- PRODH: (tissue enhanced, 63.6 nTPM)
- PLD5: (group enriched, 26.1 nTPM)
- STEAP1B: (tissue enhanced, 5.4 nTPM)
- SLC22A8: (group enriched, 266.1 nTPM)
- PRRT3: (group enriched, 7.0 nTPM)
- SLC47A2: (group enriched, 123.0 nTPM)
- AKAP14: (group enriched, 73.0 nTPM)
- FAM124A: (tissue enhanced, 21.4 nTPM)
- PLAC9: (tissue enhanced, 215.8 nTPM)
- TREML1: (group enriched, 2.2 nTPM)
- CST3: (tissue enhanced, 3897.4 nTPM)
- GPR143: (tissue enhanced, 23.3 nTPM)
- VAT1L: (tissue enhanced, 311.9 nTPM)
- CFAP95: (tissue enhanced, 27.5 nTPM)
- HVCN1: (tissue enriched, 505.3 nTPM)
- VWA5B1: (tissue enhanced, 13.2 nTPM)
- C1QTNF5: (tissue enriched, 554.7 nTPM)
- DNAH12: (group enriched, 8.7 nTPM)
- CLDN2: (tissue enhanced, 189.2 nTPM)
- CFAP107: (group enriched, 44.0 nTPM)
- EYA1: (tissue enhanced, 14.3 nTPM)
- DRC2: (tissue enhanced, 18.3 nTPM)

Gene class: Elevated expression in choroid plexus (tissue)
